Organism: Homo sapiens
Source: Enrichr library CellMarker 2024
Set type: marker genes of a cell type
Resource: http://bio-bigdata.hrbmu.edu.cn/CellMarker/

Genes (9):
CD27, CD38, CD79A, CD79B, DPEP1, JCHAIN, MZB1, SDC1, XBP1

Gene set: Plasma Cell Blood Human
